adaptation
Homo sapiens, Harmonizome dataset GeneRIF Biological Term Annotations

Set type: biological term
Association: gene-biological term associations from literature-supported statements describing functions of genes
Measurement: association by literature curation

Genes (191):
ABCC11, ABCC9, ABCG2, ACE, ACE2, ACO1, ACTN3, ADCY8, ADM, AGXT, AKIP1, AKT1, AMPD1, APLN, APOA1, APOBEC3G, APP, ARR3, ATF1, ATF4, ATM, ATR, BAX, BCL2L1, BDNF,
BHLHE40, BHLHE41, BMAL1, CALCA, CAMK2A, CAPN3, CCL2, CCR5, CD109, CD4, CDC25A, CDC42, CDKN1A, CDKN1C, CFTR, CHEK2P2, CLN3, CLOCK, CMYA5, CNGB1, CNR1, COMT, CRH, CRHR1, CRY1,
CRYZ, CXCL8, CYBA, CYGB, CYP11B2, CYP21A2, CYP2B6, DES, DMD, DRD2, EDN1, EEF2K, EGLN1, EIF2AK3, EIF2S1, EP300, EPAS1, EPO, EPOR, ESRRA, FGFR3, FOXO1, FOXP3, FTH1, GCLC,
GCLM, GDNF, GH1, GHRL, GJB1, GPAT3, GPR65, GPT2, GRK1, GRK7, GSTP1, HDAC7, HHEX, HIF1A, HIF1AN, HMGB1, HMOX1, HSP90AA1, ID1, ID2, IFNG, IGF1, IGF1R, IREB2, ISCU,
ITGB1, ITSN1, KCNN3, KCNN4, LCK, LCN2, LDHA, LDHB, LDHC, LGALS13, LPIN1, LRAT, LRP5, MAP2K2, MIR125B1, MIR138-1, MIR138-2, MIR21, MIR210, MIR23A, MIR451A, MIR7-1, MR1, MSTN, MT-ATP6,
MT-ND1, NFAT5, NFKB1, NOS2, NPPB, NR1H4, NR4A3, OGG1, PDK1, PER1, PLEKHB1, PLK1, POMC, PON1, PPARA, PPARG, PPARGC1A, PPARGC1B, PPP1CC, PPP1R3C, PPP1R8, PPRC1, PRKAA2, PRKG1, PRNP,
RAB1A, RACK1, RBP3, RELA, RET, RPA1, RPS17, SCGB1A1, SFTPD, SLAMF1, SLC15A1, SLC25A31, SLC2A1, SLC38A2, SLC6A4, SLC9A2, SLC9A3, SPRR3, SPRY4, STAT3, STK11, TADA3, TGFB1, TH, TLR2,
TLR6, TNKS2, TNNT1, TP53, TP73, TRA, TRPC5, TRPM8, UCP3, UNG, VEGFA, VEGFC, VEGFD, WNT3A, YAP1, ZFP36
